Organism: Caenorhabditis elegans
Source: Alliance of Genome Resources disease annotations
Evidence codes: IEA electronic annotation

Associated genes (4):
- csa-1 (WD_REPEATS_REGION domain-containing protein): implicated via orthology, IEA based on ERCC8 (Hsa)
- csb-1 (DNA repair and recombination protein RAD54-like): implicated via orthology, IEA based on ERCC6 (Hsa)
- F53H4.6 (DNA repair and recombination protein RAD54-like): implicated via orthology, IEA based on ERCC6 (Hsa)
- uvs-1 (UV-stimulated scaffold protein A homolog): implicated via orthology, IEA based on UVSSA (Hsa)

Disease: UV-sensitive syndrome
A skin disease characterized by photosensitivity and liver spots (solar lentigines).
Identifier: DOID:0060240
Parent terms: is a autosomal recessive disease; is a syndrome; is a photosensitivity disease
